glaucoma
Homo sapiens, Harmonizome dataset GeneRIF Biological Term Annotations

An ocular disease, occurring in many forms, having as its primary characteristics an unstable or a sustained increase in the intraocular pressure which the eye cannot withstand without damage to its structure or impairment of its function. The consequences of the increased pressure may be manifested in a variety of symptoms, depending upon type and severity, such as excavation of the optic disk, hardness of the eyeball, corneal anesthesia, reduced visual acuity, seeing of colored halos around lights, disturbed dark adaptation, visual field defects, and headaches. (Dictionary of Visual Science, 4th ed). Increased pressure in the eyeball due to obstruction of the outflow of aqueous humor. (Experimental Factor Ontology, EFO_0000516)

Set type: biological term
Association: gene-biological term associations from literature-supported statements describing functions of genes
Measurement: association by literature curation

Genes (160):
ABCA1, ABCC5, ACE, ADAMTS10, ADAMTS17, ADRB1, ADRB2, AFAP1, ANGPTL7, APEX1, APOE, AQP1, ASB10, ATOH7, BAK1, BCL2L1, BEST1, BMP4, CA12, CALCRL, CASP3, CAT, CAV1, CAV2, CDH1,
CDKN1A, CDKN2B, CDKN2B-AS1, CNTNAP4, COCH, COL11A1, COL5A1, COL8A1, COL8A2, CPNE1, CSTA, CTNNB1, CYBA, CYP1B1, CYP46A1, DEFB4A, EDN1, EDNRA, EFEMP1, EFEMP2, ELN, ELOVL5, EPO, ERCC2, ESR1,
ESR2, FAS, FASLG, FBN1, FGFR2, FN1, FNDC3B, FOXC1, FST, GJA1, GLC1C, GLC1L, GLC3C, GMDS, GREM1, GSTM1, GSTP1, GSTT1, HAMP, HGF, HIF1A, HLA-DQB1, HLA-DRB1, HSPA4, HSPA5,
IL1A, IL1B, IL1RN, IL6, LDLR, LMX1B, LOXL1, LTBP2, MFRP, MMP1, MMP2, MMP3, MMP9, MTHFR, MUC5AC, MUTYH, MYOC, NCK2, NFKB1, NOS3, NPPA, NPR1, NRG2, NTF4, NTM,
NTRK2, OCLM, OGG1, OPA1, OPTC, OPTN, PADI2, PCMTD1, PEX5, PITX2, PLEKHA7, PON1, PRSS56, PTGFR, PXDN, RFTN1, RHOA, RIGI, RPGRIP1, SBF2, SEC14L2, SERPINE1, SFRP1, SIX1, SIX6,
SLC1A3, SLC23A2, SLC4A10, SOD1, SPARC, SPP1, SRBD1, TAP1, TAP2, TBK1, TGFB1, TGFB2, TLR2, TLR4, TMCO1, TNF, TNFRSF1A, TP53, TRPC6, TRPM5, TTR, TYR, TYRP1, VAV2, VAV3,
VCP, VEGFA, VSX2, VWF, WDR36, WWTR1, XRCC1, YAP1, ZEB1, ZNF469
